liver immune cells
Homo sapiens, Enrichr library Enrichr Users Contributed Lists 2020

Set type: gene lists contributed by users
Resource: https://maayanlab.cloud/Enrichr

Genes (36):
BST1 C9 CD109 CR2 CXCL1 CXCL10 CXCL11 CXCL13 CXCL2 CXCL3 DEFB1 FN1 GPR183 IL12RB1 IL18R1 IL1RAP IL21 IL23A IL7R IRF3 ITGAM ITGAX JAK2 LAT MBP
MIF NFATC3 NOS2 PDCD1LG2 PTGER4 PTGS2 RUNX3 TNF TNFAIP3 TNFRSF13B ZAP70
